# gga-miR-1716

Organism: Gallus gallus
Source: miRDB v6.0
Method: targets predicted by MirTarget, scored from 50 to 100; a score above 80 is most likely real

Predicted targets, score 80 to 90 (8):
- AARS1 (alanyl-tRNA synthetase 1)
- ARIH2 (ariadne RBR E3 ubiquitin protein ligase 2)
- CBP8B2B (corneous beta protein family 8 subfamily B member 2B)
- CBP8B2C (corneous beta protein family 8 subfamily B member 2C)
- CBP8B2D (corneous beta protein family 8 subfamily B member 2D)
- CBP8B2E (corneous beta protein family 8 subfamily B member 2E)
- PNOC (prepronociceptin)
- RAB11FIP3 (RAB11 family interacting protein 3)

Predicted targets, score 90 to 100 (1):
- SMOC1 (SPARC related modular calcium binding 1)

Transcript models since retired from RefSeq, score 80 or more (1):
XM_015272641
